Organism: Sus scrofa
Source: Gene Ontology annotations
Aspect: molecular function
Evidence codes: IBA biological aspect of ancestor; IEA electronic annotation; ISS sequence or structural similarity

Genes annotated directly (7):
- ALG13 (ALG13 UDP-N-acetylglucosaminyltransferase subunit): enables, IBA
- CYLD: enables, IBA; IEA
- DESI2 (desumoylating isopeptidase 2): enables, IEA; ISS
- OTUD4: enables, IBA; IEA
- OTUD5: enables, IBA; IEA
- STAMBP (STAM binding protein): enables, IEA; IBA
- STAMBPL1 (STAM binding protein like 1): enables, IEA; IBA

Genes annotated directly: enables, IEA (8):
ATXN3, BRCC3, PSMD14, USP27X, USP53, USP54, USP8, USP9X

GO term: K63-linked deubiquitinase activity
Hydrolysis of a ubiquitin unit from a ubiquitinated protein linked via the Lys63 residue of ubiquitin.
Identifier: GO:0061578
Synonyms: K63-specific deubiquitinase activity; Lys63-specific deubiquitinase activity
Parent terms: is a deubiquitinase activity
